# positive regulation of protein localization to membrane

Organism: Aspergillus nidulans FGSC A4
Source: Gene Ontology annotations
Aspect: biological process
Evidence codes: IEA electronic annotation

Any process that activates or increases the frequency, rate or extent of protein localization to membrane.

Genes annotated directly (1):
- ANIA_01545 (protein phosphatase 2A regulatory subunit CDC55): involved in, IEA

Identifier: GO:1905477
Synonyms: positive regulation of protein localisation in membrane; positive regulation of protein localization in membrane; up regulation of protein localisation in membrane; up regulation of protein localization in membrane; up regulation of protein localization to membrane; up-regulation of protein localisation in membrane
Parent terms: is a positive regulation of cellular process; is a positive regulation of protein localization; is a regulation of protein localization to membrane
Regulates: positively regulates protein localization to membrane
